microRNA set: F-actin capping protein complex
Species: Homo sapiens
Database: miEAA, miRPathDB GO Cellular component mature

microRNAs (1):
- hsa-miR-4671-3p
